Transcription factor: ZNF678 (zinc finger protein 678)
Species: Homo sapiens
Database: ChEA3 tissue library, other lower GI
Content: genes co-expressed with the factor in samples of this tissue

Co-expressed genes (300):
PPIP5K2, RIF1, ZNF644, MATR3, MIB1, ZNF484, PTBP2, ZNF638, HACE1, ZBTB37, PUS7L, CHML, BRWD1, PCM1, ZNF441, ATF7IP, TAS2R31, ZNF148, PTPN4, SP4, ZNF254, TAS2R64P, USP37, ZNF43, FANCM,
ALG10B, ZNF594, ZNF736, SP3, PTAR1, CEP85L, ZMYM2, HECTD2, DCP2, G2E3, PIAS2, TBL1XR1, SMAD5, RICTOR, UBE3A, ZNF780B, SNX13, CHD1, DZIP3, AC073052.1, CASD1, RP11-536C10.3, SMARCAD1, AQR, XPO4,
LRP6, RO60, PRDM5, ZNF354C, RBM26, TAS2R15P, TAS2R19, PHIP, TOGARAM1, SENP6, ZBTB44, ZNF510, RC3H1, MED13, CCDC88A, PCNX4, ZNF17, NHLRC2, TRIM33, ZNF451, KANSL1L, DIS3, ZYG11B, ATF2, ATAD2B,
ZNF280D, TMEM106B, TAS2R14, SCAF11, GEN1, ZNF286A, ZNF207, ASB4, UBA6, ICE2, CLOCK, ZBTB41, RNF138, MON2, BCLAF1, PHC3, N4BP2L2, SMAD4, LNPEP, CPSF6, HECTD1, ZNF84, IPO11, OR11A1, ZZZ3,
MRPL42, PYGO1, PHF20L1, XPO1, MARCHF7, LTN1, MAP3K1, NLGN1, ZNF81, ZFYVE16, PIK3C3, ZNF709, KLHL7, AP000866.1, ATRX, SMC6, NEDD1, TET2, TRIM23, ZGRF1, ZDHHC21, ZNF184, RLIM, DNAJB14, ZFP1,
WDR36, EFCAB7, TOP2B, AEBP2, RBM12B, CAND1, HFM1, ZMYM1, ZNF37A, ZNF680, ZNF300, GPBP1, MLH3, TASOR, SUV39H2, ZNF260, RFX3, FBXL4, ATM, LECT2, ZNF519, GGNBP1, N4BP2, G3BP1, MAP4K3,
OSBPL8, DNA2, PEG3, NCBP1, UGGT2, MRPS30, ANGEL2, TMEM168, SAMTOR, ACVR2B, RLF, AC000367.1, USP33, ZNF780A, HCFC2, SMCHD1, NPAT, SCFD1, HNRNPLL, SPRED1, MPHOSPH9, NUP58, HLTF, GNPDA2, ZNF782,
CLASP2, ZNF12, AKAP11, RCBTB2, ASF1A, FUBP1, NAA25, RANBP2, TUT4, ZNF627, ARID2, PDE7A, BRWD3, MTAP, SESN3, ZNF518B, CDH12P2, PDS5A, FZD3, EPC2, RP11-342L8.2, ZNF107, RBL1, ZFAND4, CENPI,
GPR137C, MKLN1, AL596220.1, MMS22L, STAG2, CCDC14, ZNF493, ZNF141, INTS6L, LATS1, AC092881.1, HAUS6, DYNC2H1, ZNF624, TAS2R20, GPR180, CACUL1, ZNF235, VPS54, GMPS, EFCAB13, TAF2, NSD3, FRS2, RTTN,
ARL5A, MRE11, ETAA1, ACAP2, ZNF37BP, RASA2, CAPN7, ATR, TPR, RFTN2, REST, MTF2, ZC3H11A, INPP5F, TOPBP1, BRAF, SLC39A10, MIS18BP1, CRYZP1, BNIP3P40, APPBP2, ZDHHC17, TEX35, STAG1, USP45,
ZPBP2, TECRL, DMTF1, PGAP1, CEP120, KLHL11, RGR, FASTKD2, UBR3, ARL5B, RBAK, HTRA4, WDR41, ZNF480, OXR1, EIF4E, KATNAL1, SPATA6, ABCA11P, ZNF180, PPP1R12A, PPM1L, ZNF292, TIA1, ZFP62,
APPL1, PRKD3, POT1, FER, FIGNL1, POU2F1, PIK3CA, SMARCA5, TAS2R30, MTX3, ATP7A, ATP11C, ZNF721, RB1CC1, VMA21, ZDHHC15, TENT2, WFDC11, DCUN1D1, NUFIP2, CH17-64J14.4, MARCHF1, KNTC1, POLE2, BRCA2
